PMC3378872-supp Gks031 nar-01517-m-2011-File013.xlsx-135 Genes Up In MT1KO Not 3b-Supplementary Table 2B Numbers Represent Log2 Values
Homo sapiens, Enrichr library Rummagene signatures

Study: PMC3378872
Set type: gene sets mined from supplementary tables of open-access papers
Resource: https://rummagene.com/

Labelled up (124):
CT45A3 MAGEA4 H4C12 H4C8 FLNB MAGEA3 H4C1 ITIH4 CCDC169-SOHLH2 H4C14 SCN4B GLDC SLC35G6 NTN5 NLRP1 KRT19 TEX14 CT45A10 GLIS1 IZUMO4 ID2 KRTAP2-3 SOHLH2 KRT33A FUZ
COX14 H4C4 MAGEA9B KRTAP2-2 EPM2AIP1 BAIAP3 OS9 FAR2 ODAD4 QTRT1 MAGEA6 STXBP6 CHMP2A NETO2 ECHDC2 H4C9 CT45A8 TRIM50 EFHC1 TNFRSF14 H4C11 ARG2 SALL2 CTSB CREB5
PON3 TXNIP ICAM2 PDK4 CIB2 MAGEA11 CTSH ATL3 ACADVL RDH5 PLAG1 BRI3 H4C6 ADSS1 SHFL MTMR9 PEX2 IFFO1 CD68 CDH15 H4C5 NXT2 CCND2 CT45A9 DTX3
SLC35G5 MIMS2 KPTN PURB PNMA3 H4C15 SMIM29 KRTAP2-4 MAGEA8 IL7 CT45A6 MAGEA10 CT45A2 PEG10 NINJ2 FANCF H4C16 PAX6 NAIF1 SLC35G3 H4C2 MARVELD1 SLC35G4 CCR10 BAMBI
H4C13 LPIN3 SPINK2 PTGDS ATP9A HEBP1 ANKRD6 CT45A7 H4C3 PRR29 LMCD1 CT45A5 CT45A1 ATP2A1 KRTAP2-1 ABCA3 MXD4 MICAL1 MAGEA9 ALKBH7 PMM1 CD36 TGM1 BMP7
